Organism: Mus musculus
Source: MSigDB 2026.2.Mm, Mammalian Phenotype Ontology

Members (72):
Apbb1ip, Arhgap45, Atm, Bach2, Btbd1, Card11, Casp8, Cd3e, Cd8b1, Clock, Cog6, Ctla4, Dcaf12, Dcaf15, Dclre1c, Diaph1, Dicer1, Dock2, Dock8, Dph6, Duoxa2, Fam221a, Fbxw16, Fyn, Gmds,
Grk6, Hcfc2, Hoxc13, Ikzf1, Il2rb, Inpp5d, Itk, Jak3, Klhl6, Klk10, Krt1, Lepr, Lig4, Lmbr1l, Mettl5, Nckap1l, Nfkb1, Nfkb2, Nwd2, Pdgfra, Plag1, Plcg2, Pnp, Ppp3cb, Prkdc,
Ptpn6, Ptprb, Ptprc, Rac2, Rag1, Rasgrp1, Rasgrp3, Rorc, Sik3, Sox8, Spata31f3, Stat1, Stk4, Tap2, Themis, Tmem127, Tnfrsf9, Trp53bp1, Vav1, Xrcc5, Zap70, Zc3h8

Set: MP_ABNORMAL_CD8_POSITIVE_NAIVE_ALPHA_BETA_T_CELL_NUMBER
anomaly in the number of the naïve regulatory subset of T lymphocytes that are involved in MHC class I restricted interactions with a CD44-low CD62L+ phenotype
Exact source: MP:0013434
